GO term: response to food
Species: Mus musculus
Database: Gene Ontology annotations
Description: Any process that results in a change in state or activity of a cell or an organism (in terms of movement, secretion, enzyme production, gene expression, etc.) as a result of a food stimulus; food is anything which, when taken into the body, serves to nourish or build up the tissues or to supply body heat.
Identifier: GO:0032094
Parent terms: is a response to nutrient levels; is a response to chemical
Child terms with annotated genes: cellular response to food (2)
Aspect: biological process
Evidence codes: IBA biological aspect of ancestor; IDA direct assay; IEA electronic annotation; IGI genetic interaction; IMP mutant phenotype; ISO sequence orthology; ISS sequence or structural similarity

Genes annotated directly (30):
- Acbd7 (acyl-Coenzyme A binding domain containing 7): acts upstream of or within, IMP PMID:26880548
- Akt1 (Akt serine/threonine kinase 1): acts upstream of or within, IDA PMID:16513828
- Alkal1 (ALK and LTK ligand 1): acts upstream of or within, IGI with Alkal2 PMID:35412887
- Alkal2 (ALK and LTK ligand 2): acts upstream of or within, IGI with Alkal1 PMID:35412887; IMP PMID:35412887
- Atn1 (atrophin 1): acts upstream of or within, IMP PMID:19681162
- Bcl10 (B cell leukemia/lymphoma 10): involved in, ISS (has input lambda-carrageenan; occurs in colon epithelial cell); IEA; ISO
- Blvra (biliverdin reductase A): acts upstream of or within, IMP PMID:34610553
- Chrna7 (cholinergic receptor, nicotinic, alpha polypeptide 7): acts upstream of or within, IMP PMID:15922075
- Comt (catechol-O-methyltransferase): acts upstream of or within, IMP PMID:23169629
- Etnppl (ethanolamine phosphate phospholyase): acts upstream of or within, IMP PMID:34048714
- Fabp1 (fatty acid binding protein 1, liver): acts upstream of or within, IMP PMID:19136665; IMP PMID:23401290; IMP PMID:23990461; IMP PMID:26251469; 1 more
- Fabp2 (fatty acid binding protein 2, intestinal): acts upstream of or within, IMP PMID:23990461
- Gast (gastrin): involved in, IBA
- Gh (growth hormone): acts upstream of or within, IDA PMID:16513828
- Ghrh (growth hormone releasing hormone): acts upstream of or within, IDA PMID:16513828
- Ghsr (growth hormone secretagogue receptor): acts upstream of or within, IDA PMID:16513828
- Gm15222 (predicted gene 15222): acts upstream of or within, IDA PMID:35531098
- Gpr180 (G protein-coupled receptor 180): acts upstream of or within, IMP PMID:37111058
- Gpr82 (G protein-coupled receptor 82): acts upstream of or within, IMP PMID:22216272
- Mc4r (melanocortin 4 receptor): acts upstream of or within, IMP PMID:26880548
- Mfsd11 (major facilitator superfamily domain containing 11): acts upstream of or within, IMP (occurs in brain) PMID:27272503
- Oxt (oxytocin): involved in, ISS; IEA
- Plec (plectin): involved in, IMP PMID:17606998
- Pparg (peroxisome proliferator activated receptor gamma): involved in, IDA PMID:19041764
- Scnn1b (sodium channel, nonvoltage-gated 1 beta): acts upstream of or within, IMP (part of multicellular organism growth) PMID:28567665
- Slc16a1 (solute carrier family 16 (monocarboxylic acid transporters), member 1): involved in, IMP PMID:24367518
- Slc25a25 (solute carrier family 25 (mitochondrial carrier, phosphate carrier), member 25): acts upstream of or within, IMP PMID:21296886
- Slc61a1 (solute carrier family 61 member 1): acts upstream of or within, IMP (occurs in brain) PMID:27272503
- Tmem126b (transmembrane protein 126B): acts upstream of or within, IMP PMID:31178133
- Tmem135 (transmembrane protein 135): acts upstream of or within, IDA PMID:21151927; ISO PMID:21151927

Genes annotated directly: involved in, IEA (8):
Ntsr1, Cartpt, Hsd11b2, Srebf1, Cyp1a1, G6pc1, Cps1, Mpo

Further genes annotated to more specific terms (2):
- Mup1 (major urinary protein 1)
- Trpa1 (transient receptor potential cation channel, subfamily A, member 1)
